# phosphatidylinositol binding

Organism: Homo sapiens
Source: Harmonizome dataset GO Molecular Function Annotations 2015
Set type: molecular function

Interacting selectively and non-covalently with any inositol-containing glycerophospholipid, i.e. phosphatidylinositol (PtdIns) and its phosphorylated derivatives. (Gene Ontology, GO_0035091)

Genes (178):
ADAP1, ADAP2, AKT1, ALOX15, AMER1, AMER2, ANKFY1, ANXA2, APBA1, ARAP1, ARAP2, ARAP3, ARFIP1, ARFIP2, ARHGAP32, ARHGAP33, ARHGAP9, ASAP1, BBS5, BTK, CCDC88A, CEACAM5, CERT1, CLVS1, CLVS2,
COMMD1, CYTH3, DAB2, DAB2IP, DAPP1, DOK7, DPEP1, EEA1, EPB41, ESYT2, FCHO2, FERMT2, FES, FRMPD2, FRMPD4, GAB2, GBF1, GOLPH3, GOLPH3L, GPAA1, GRB7, HIP1, HIP1R, HS1BP3, ING2,
IQGAP1, IQGAP2, ITPR1, ITPR2, ITPR3, JPH2, KCNJ1, KCNJ2, KIF16B, KRIT1, LANCL2, LDLRAP1, MAPKAP1, MARK1, MCF2L, MITD1, MPPE1, MTM1, MYO10, MYO1B, MYO1E, MYO1G, NCF1, NCF4, NISCH,
NOXO1, OGT, P2RX2, PARD3, PASK, PFN1, PFN2, PHF12, PHLDA3, PICALM, PIGK, PIGU, PIK3C2A, PIK3C2B, PIK3C2G, PLCB1, PLCD1, PLD1, PLD2, PLEK, PLEKHA1, PLEKHA3, PLEKHA4, PLEKHA5, PLEKHA8,
PLEKHF1, PXDC1, PXK, RAB35, RACGAP1, RAG2, RNF34, RPH3A, RPS6KC1, RS1, SBF2, SCARB1, SCIN, SEPTIN12, SESTD1, SH3PXD2A, SH3PXD2B, SH3YL1, SLC9A1, SNAP91, SNX1, SNX10, SNX11, SNX12, SNX13,
SNX14, SNX15, SNX16, SNX17, SNX18, SNX19, SNX2, SNX20, SNX21, SNX22, SNX24, SNX25, SNX27, SNX29, SNX3, SNX30, SNX31, SNX32, SNX33, SNX4, SNX5, SNX6, SNX7, SNX8, SNX9,
SYT1, SYTL2, TECPR1, THY1, TIRAP, TTPA, TULP1, TULP3, TWF1, TWF2, VIL1, VNN1, VPS36, WASHC2C, WDFY1, WDFY3, WDR45, WDR45B, WIPI1, WIPI2, ZCCHC14, ZCCHC2, ZFYVE1, ZFYVE16, ZFYVE19,
ZFYVE26, ZFYVE28, ZFYVE9

Link: http://amigo.geneontology.org/amigo/term/GO:0035091
